# actin-mediated cell contraction

Organism: Homo sapiens
Source: Harmonizome dataset GO Biological Process Annotations 2015
Set type: biological process

The actin filament-based process in which cytoplasmic actin filaments slide past one another resulting in contraction of all or part of the cell body. (Gene Ontology, GO_0070252)

Genes (47):
- MYBPC2 (myosin binding protein C2)
- MYH7 (myosin heavy chain 7)
- MYL3 (myosin light chain 3)
- TPM1 (tropomyosin 1)
- DES (desmin)
- ACTC1 (actin alpha cardiac muscle 1)
- DMD (dystrophin)
- SLC9A1 (solute carrier family 9 member A1)
- TCAP (titin-cap)
- MYH6 (myosin heavy chain 6)
- TNNI1 (troponin I1, slow skeletal type)
- VIL1 (villin 1)
- TPM4 (tropomyosin 4)
- MYL4 (myosin light chain 4)
- TNNT3 (troponin T3, fast skeletal type)
- FRMD6 (FERM domain containing 6)
- MYH2 (myosin heavy chain 2)
- MYBPC3 (myosin binding protein C3)
- MYH8 (myosin heavy chain 8)
- TNNI2 (troponin I2, fast skeletal type)
- MYH3 (myosin heavy chain 3)
- PARVA (parvin alpha)
- MYL2 (myosin light chain 2)
- MYL6 (myosin light chain 6)
- TNNT1 (troponin T1, slow skeletal type)
- MYL1 (myosin light chain 1)
- ACTN2 (actinin alpha 2)
- NEB (nebulin)
- MYBPC1 (myosin binding protein C1)
- TNNT2 (troponin T2, cardiac type)
- MYL6B (myosin light chain 6B)
- PARD3 (par-3 family cell polarity regulator)
- TPM2 (tropomyosin 2)
- CAMK2D (calcium/calmodulin dependent protein kinase II delta)
- VIM (vimentin)
- TPM3 (tropomyosin 3)
- ACTN3 (actinin alpha 3)
- TNNI3 (troponin I3, cardiac type)
- TNNC2 (troponin C2, fast skeletal type)
- EPB41L5 (erythrocyte membrane protein band 4.1 like 5)
- TMOD1 (tropomodulin 1)
- TNNC1 (troponin C1, slow skeletal and cardiac type)
- ACTA1 (actin alpha 1, skeletal muscle)
- TTN (titin)
- MYH4 (myosin heavy chain 4)
- ROCK1 (Rho associated coiled-coil containing protein kinase 1)
- EMP2 (epithelial membrane protein 2)

Link: http://amigo.geneontology.org/amigo/term/GO:0070252
